# Greenberg dysplasia

Organism: Saccharomyces cerevisiae S288C
Source: Alliance of Genome Resources disease annotations
Evidence codes: IEA electronic annotation

An inherited metabolic disorder characterized by a defect in cholesterol biosynthesis resulting in fetal hydrops, severe shortening of all long bones with a moth-eaten radiographic appearance, platyspondyly, disorganization of chondroosseous calcification, and ectopic ossification centers that has material basis in homozygous or compound heterozygous mutation in LBR on chromosome 1q42.12.

Associated genes (1):
- ERG24 (delta(14)-sterol reductase): implicated via orthology, IEA based on LBR (Hsa)

Identifier: DOID:0111588
Synonyms: autosomal recessive lethal chondrodystrophy with congenital hydrops; GRBGD; Greenberg Skeletal Dysplasia; HEM Dysplasia; HEM skeletal dysplasia; hydropic chondrodystrophy and prenatally lethal type
Parent terms: is a autosomal recessive disease; is a calcinosis; is a osteochondrodysplasia; is a inherited metabolic disorder; is a Hydrops Fetalis
